Structure: ABaraaa
Species: Caenorhabditis elegans
Database: Alliance of Genome Resources curated wild-type expression
Description: embryonic cell
Identifier: WBbt:0006691
Parent terms: is a embryonic cell

Genes expressed here (4):
- egl-18 (Putative transcription factor egl-18): (Nematoda Life Stage, in situ reporter) PMID:11532911
- elt-6 (Transcription factor elt-6): (Nematoda Life Stage, in situ reporter) PMID:11532911
- pes-1 (Forkhead box protein pes-1): (Nematoda Life Stage, in situ reporter) PMID:8162851
- ref-1 (Regulator of fusion ref-1): (Nematoda Life Stage, in situ reporter) PMID:16376329
